BIOCARTA_MSP_PATHWAY
Homo sapiens, MSigDB C2, Enrichment Map gene sets

Genes (5):
- CSF1 (colony stimulating factor 1)
- MST1R (macrophage stimulating 1 receptor)
- CCL2 (C-C motif chemokine ligand 2)
- IL1B (interleukin 1 beta)
- TNF (tumor necrosis factor)
